Gene list: headfoot
Species: Homo sapiens
Database: Harmonizome dataset TISSUES Text-mining Tissue Protein Expression Evidence Scores
Description: The head-foot is the part you see most easily in slugs and snails. It is mostly a muscular organ covered in cilia and rich in mucous cells, which the mollusc uses to move around, it normally tapers to a tail at one end and has a head incorporated in the front. The head includes a mouth, eyes and tentacles, the last two may be much reduced or even absent. In those species with shells the head-foot can be drawn into the shell. (BRENDA Tissue and Enzyme Source Ontology, BTO_0003509)
Set type: tissue
Association: protein-tissue associations from automated text-mining of biomedical literature
Measurement: association by text-mining

Genes (12):
- DKC1 (dyskerin pseudouridine synthase 1)
- NPB (neuropeptide B)
- PSAP (prosaposin)
- BCHE (butyrylcholinesterase)
- COMT (catechol-O-methyltransferase)
- TRPV1 (transient receptor potential cation channel subfamily V member 1)
- LYZ (lysozyme)
- GSTA3 (glutathione S-transferase alpha 3)
- GSTA2 (glutathione S-transferase alpha 2)
- GSTA4 (glutathione S-transferase alpha 4)
- GSTA1 (glutathione S-transferase alpha 1)
- NOS3 (nitric oxide synthase 3)
